quaternary ammonium group transmembrane transporter activity
Homo sapiens, Gene Ontology annotations

Enables the transfer of quaternary ammonium groups from one side of a membrane to the other. Quaternary ammonium groups are any compound that can be regarded as derived from ammonium hydroxide or an ammonium salt by replacement of all four hydrogen atoms of the NH4+ ion by organic groups.

Identifier: GO:0015651
Synonyms: quaternary amine transmembrane transporter activity; quaternary ammonium compound transporter activity
Parent terms: is a transmembrane transporter activity
Child terms with annotated genes: amino-acid betaine transmembrane transporter activity (5); carnitine transmembrane transporter activity (7); O-acyl-L-carnitine transmembrane transporter activity (1); thiamine pyrophosphate transmembrane transporter activity (2)
Aspect: molecular function
Evidence codes: IBA biological aspect of ancestor; IDA direct assay; IEA electronic annotation; IMP mutant phenotype

Genes annotated directly (5):
- SLC22A4 (solute carrier family 22 member 4): enables, IDA (has target start location external side of plasma membrane; has target end location cytoplasmic side of plasma membrane; has input tetraethylammonium chloride) PMID:23567998; IDA PMID:9426230; IBA; IEA
- SLC22A1 (solute carrier family 22 member 1): enables, IDA (has target start location external side of plasma membrane; has target end location cytoplasmic side of plasma membrane; has input tetraethylammonium chloride) PMID:23567998; IEA
- SLC22A2 (solute carrier family 22 member 2): enables, IDA PMID:9260930
- SLC22A5 (solute carrier family 22 member 5): enables, IMP PMID:10454528; IMP PMID:10966938; IDA (has target start location external side of plasma membrane; has target end location cytoplasmic side of plasma membrane; has input tetraethylammonium chloride) PMID:23567998; IDA PMID:9618255; 1 more
- SLC22A3 (solute carrier family 22 member 3): enables, IDA PMID:10966924; IDA (has target start location external side of plasma membrane; has target end location cytoplasmic side of plasma membrane; has input tetraethylammonium) PMID:20858707; IEA

Further genes annotated to more specific terms (9):
SLC16A9, SLC44A4, SLC6A12, SLC25A20, SLC22A15, SLC6A20, SLC22A16, SLC25A19, SLC6A14
